Set: Signaling by FGFR3 in disease
Species: Homo sapiens
Database: Harmonizome dataset Reactome Pathways 2024
Link: https://reactome.org/PathwayBrowser/#/R-HSA-5655332
Set type: pathway
Association: protein-pathway associations from curated pathways
Measurement: association by literature curation

Genes (22):
- FGF23 (fibroblast growth factor 23)
- HRAS (HRas proto-oncogene, GTPase)
- NRAS (NRAS proto-oncogene, GTPase)
- FGF2 (fibroblast growth factor 2)
- FGF20 (fibroblast growth factor 20)
- PLCG1 (phospholipase C gamma 1)
- FGFR3 (fibroblast growth factor receptor 3)
- FGF16 (fibroblast growth factor 16)
- FGF8 (fibroblast growth factor 8)
- FGF1 (fibroblast growth factor 1)
- PIK3CA (phosphatidylinositol-4,5-bisphosphate 3-kinase catalytic subunit alpha)
- GRB2 (growth factor receptor bound protein 2)
- SOS1 (SOS Ras/Rac guanine nucleotide exchange factor 1)
- FGF4 (fibroblast growth factor 4)
- FGF5 (fibroblast growth factor 5)
- FRS2 (fibroblast growth factor receptor substrate 2)
- FGF9 (fibroblast growth factor 9)
- FGF17 (fibroblast growth factor 17)
- KRAS (KRas proto-oncogene, GTPase)
- PIK3R1 (phosphoinositide-3-kinase regulatory subunit 1)
- FGF18 (fibroblast growth factor 18)
- GAB1 (GRB2 associated binding protein 1)
